microRNA set: 1700042O10Rik
Species: Mus musculus
Database: miEAA, NPInter mature

microRNAs (10):
- mmu-miR-135b-5p
- mmu-miR-188-5p
- mmu-miR-330-5p
- mmu-miR-6394
- mmu-miR-326-3p
- mmu-miR-378a-3p
- mmu-miR-351-5p
- mmu-miR-7061-3p
- mmu-miR-6367
- mmu-miR-135a-5p
